Relations of Homo sapiens SLC30A4 in MSigDB transcription factor motif sets, through Pathway Commons

SLC30A4 has its expression controlled by ETS2; MEF2A; MEIS1.